Organism: Homo sapiens
Source: Enrichr library Rummagene signatures
Set type: gene sets mined from supplementary tables of open-access papers
Resource: https://rummagene.com/

Labelled up (22):
- CRTAM (cytotoxic and regulatory T cell molecule)
- SLC17A6 (solute carrier family 17 member 6)
- CYTIP (cytohesin 1 interacting protein)
- TNFSF14 (TNF superfamily member 14)
- DAP (death associated protein)
- TGIF1 (TGFB induced factor homeobox 1)
- ADAM10 (ADAM metallopeptidase domain 10)
- MBP (myelin basic protein)
- PTPN22 (protein tyrosine phosphatase non-receptor type 22)
- EVI2B (ecotropic viral integration site 2B)
- EEA1 (early endosome antigen 1)
- ZAP70 (zeta chain of T cell receptor associated protein kinase 70)
- PTGER4 (prostaglandin E receptor 4)
- LPXN (leupaxin)
- JAK2 (Janus kinase 2)
- ITK (IL2 inducible T cell kinase)
- ZFP36L1 (ZFP36 like 1 zinc finger CCCH-type)
- TNFRSF19 (TNF receptor superfamily member 19)
- MLLT3 (MLLT3 super elongation complex subunit)
- POU2AF1 (POU class 2 homeobox associating factor 1)
- ANXA1 (annexin A1)
- IL2 (interleukin 2)

Gene set: PMC3485261-pone.0046600.s008.docx-0-MARSON FOXP3 TARGETS STIMULATED UP
Study: PMC3485261
